Transcription factor: TBX18 (T-box transcription factor 18)
Species: Homo sapiens
Database: ChEA3, ARCHS4 co-expression library
Content: the 300 genes whose expression follows the factor's most closely across public RNA-seq samples

Co-expressed genes (300):
FBN1, FSTL1, LAMC1, FN1, CAVIN1, LAMA4, CCDC80, DDR2, PDGFRB, FBLN2, LAMB1, LTBP2, ADGRA2, ITGBL1, GNG12, CRIM1, MRC2, CDH11, TRAM2, COL5A1, EVC, MMP2, ITGAV, LAMB2, PRRX1,
ITGB1, EHD2, SLIT3, COL6A2, COL6A1, CYBRD1, MYOF, FRMD6, CLIC4, MXRA8, NID1, TIMP2, FKBP10, KANK2, SERPINH1, EDNRA, CEMIP, TWIST2, ABL1, CD248, CAV1, HEG1, LOXL2, BGN, SPARC,
COL4A1, THBS1, CALD1, LOX, KIRREL1, THBS2, EFEMP2, AHNAK2, CLMP, PARVA, IGFBP4, COL16A1, HDLBP, COL1A2, ADAM33, RECK, LOXL1, ADAMTS1, TEAD1, RCN3, NID2, ABI3BP, MYO1C, EXT1, ALDH1L2,
DLC1, ADAM9, DCN, SETD7, VASN, FOXD1, COL12A1, SYDE1, PODN, PCOLCE, LRP1, CALU, GPX8, COL5A2, ANTXR1, NFATC4, FKBP9, COL4A2, COL1A1, CD109, FERMT2, NEK7, PLOD1, MARVELD1, SH3PXD2A,
COL3A1, TPM4, CD151, TNXB, COL6A3, ADAMTSL1, LAMA2, LRRC59, PCDH18, TRIO, NTN4, ADAMTS2, SEMA5A, NIBAN2, CYTH3, BMP1, CPED1, NDST1, AMOTL2, MXRA5, SASH1, TWSG1, CRTAP, CKAP4, QSOX1,
MFAP5, TWIST1, ITGA5, ASPH, ITGA11, SNX33, FOXC1, SLC12A4, VEGFC, EMILIN1, SNAI2, SNED1, CCDC3, GALNT10, AMOTL1, AFAP1, MRGPRF, KIF13A, FBLN1, ITGB5, DOCK1, TAGLN, HSPG2, JCAD, FBLN5,
IGFBP7, GREM1, OSR2, CNOT12, IL6ST, P3H3, IPO7, PLS3, ACTN4, C1R, OSMR, RAB23, MXRA7, PLXDC1, AHNAK, ATP2B4, MMP14, PXDN, PALM2AKAP2, SERPINE1, SEPTIN11, PTGIS, LTBP1, ANKRD52, IRS4,
ANGPTL2, KLHL15, TNPO1, AKR1C2, RAB11FIP5, PTPN14, SULF1, UBE3C, COL14A1, PLOD2, ATP8B2, EFEMP1, ARHGAP29, FLNA, SCARA5, AMIGO2, UBR4, TNS3, SCARF2, MEGF6, POGLUT3, CDC42BPB, LTBP4, NOTCH2, ECE1,
MICAL2, FOXC2, SEMA3C, KRT24, C1S, NRP1, SEPTIN10, MPRIP, SMAD6, MYL9, CCN1, MYO1E, ACTN1, TGFBI, PRRX2, LIMA1, RAI14, UBA2, SH3D19, SSC5D, CTSK, PRKDC, PTK7, ISLR, TUBB6,
TGFBR2, STC2, MYH9, MCAM, DAB2, GANAB, EMP1, ACKR4, ALPK2, FGF2, BPNT2, VCL, MYO1B, SKI, HIGD1B, GAS6, SLC4A2, PVR, PLSCR4, MSRB3, PPFIBP1, RAD23B, CHPF2, CAPN2, NCKAP1,
TJP1, NT5E, PAMR1, FNDC3B, MAP4, EPB41L2, POFUT1, ARHGEF17, ATL3, FLNB, ESYT2, CPXM2, OSR1, AKR1B10, CDC42EP1, FOXS1, GCN1, RRAS, SRPX, NFE2L1, ALDH1A1, RPS6KA2, TLN1, MCFD2, PXDC1,
PTX3, USP53, SHC1, VGLL3, AEBP1, FAM114A1, EPS8, CHST3, BLTP2, CANX, KPNB1, CTIF, CLTC, IL1R1, AKR1C3, LZTS2, CAV2, SELENON, UAP1, WNT5B, ADAMTS6, ECM2, LRRC32, ITPRIPL2, TPM2
